Organism: Mus musculus (genes given as human orthologs)
Source: Harmonizome dataset MPO Gene-Phenotype Associations
Set type: phenotype
Association: gene-phenotype associations from phenotyping studies of knockout mice
Measurement: association by various assays depending on phenotype

Genes (22):
- IL10 (interleukin 10)
- LIG4 (DNA ligase 4)
- MSH3 (mutS homolog 3)
- TGFB1 (transforming growth factor beta 1)
- TNK1 (tyrosine kinase non receptor 1)
- RASSF1 (Ras association domain family member 1)
- CTNNB1 (catenin beta 1)
- SMAD3 (SMAD family member 3)
- SSBP2 (single stranded DNA binding protein 2)
- SMURF2 (SMAD specific E3 ubiquitin protein ligase 2)
- LTBP4 (latent transforming growth factor beta binding protein 4)
- MSH2 (mutS homolog 2)
- DCC (DCC netrin 1 receptor)
- BUB1B (BUB1 mitotic checkpoint serine/threonine kinase B)
- MUC2 (mucin 2, oligomeric mucus/gel-forming)
- APC (APC regulator of Wnt signaling pathway)
- MLH1 (mutL homolog 1)
- POLE (DNA polymerase epsilon, catalytic subunit)
- GNAI2 (G protein subunit alpha i2)
- HTATIP2 (HIV-1 Tat interactive protein 2)
- PPARD (peroxisome proliferator activated receptor delta)
- POLD1 (DNA polymerase delta 1, catalytic subunit)

Set: increased intestinal adenocarcinoma incidence
higher than normal incidence of a malignant neoplasm of epithelial cells in the intestine (Mammalian Phenotype Ontology, MP_0002957)
Link: http://www.informatics.jax.org/searches/Phat.cgi?id=MP:0002957
